microRNA set: ASB11
Species: Homo sapiens
Database: miEAA, miRTarBase mature

microRNAs (31):
- hsa-let-7a-3p
- hsa-let-7b-3p
- hsa-let-7f-1-3p
- hsa-miR-1277-5p
- hsa-miR-1909-5p
- hsa-miR-190a-3p
- hsa-miR-210-3p
- hsa-miR-223-5p
- hsa-miR-297
- hsa-miR-300
- hsa-miR-302c-5p
- hsa-miR-3143
- hsa-miR-3164
- hsa-miR-335-5p
- hsa-miR-3613-3p
- hsa-miR-381-3p
- hsa-miR-3924
- hsa-miR-4666a-3p
- hsa-miR-4666b
- hsa-miR-4803
- hsa-miR-5008-3p
- hsa-miR-5011-5p
- hsa-miR-548c-3p
- hsa-miR-567
- hsa-miR-574-5p
- hsa-miR-6737-3p
- hsa-miR-6820-3p
- hsa-miR-6867-5p
- hsa-miR-6889-3p
- hsa-miR-7157-3p
- hsa-miR-98-3p
